Congenital Abnormality
Homo sapiens, DisGeNET, curated associations

UMLS: C0000768
Class: Congenital Abnormality

Associated genes (11):
- NOTCH1 (notch receptor 1): score 0.40; CTD; 1 papers
- EYA1 (EYA transcriptional coactivator and phosphatase 1): score 0.35; CTD; 1 papers
- SALL1 (spalt like transcription factor 1): score 0.35; CTD; 1 papers
- SIX1 (SIX homeobox 1): score 0.35; CTD; 1 papers
- FMR1 (fragile X messenger ribonucleoprotein 1): score 0.33; CTD; 1 papers
- DLL3 (delta like canonical Notch ligand 3): score 0.33; CTD; 1 papers
- FOLR1 (folate receptor alpha): score 0.31; CTD; 1 papers
- GRK2 (G protein-coupled receptor kinase 2): score 0.30; CTD; 1 papers
- COL8A1 (collagen type VIII alpha 1 chain): score 0.30; CTD; 1 papers
- SLC31A1 (solute carrier family 31 member 1): score 0.30; CTD; 1 papers
- KLF4 (KLF transcription factor 4): score 0.30; CTD; 1 papers
